GO term: G protein-coupled serotonin receptor complex
Species: Bos taurus
Database: Gene Ontology annotations
Description: A protein complex that is capable of G protein-coupled serotonin receptor activity.
Identifier: GO:0098666
Synonyms: G-protein coupled serotonin receptor complex
Parent terms: is a signaling receptor complex
Aspect: cellular component
Evidence codes: IEA electronic annotation

Genes annotated directly (3):
- HTR2A (5-hydroxytryptamine receptor 2A): part of, IEA
- HTR2B (5-hydroxytryptamine receptor 2B): part of, IEA
- HTR1B (5-hydroxytryptamine receptor 1B): part of, IEA
